Organism: Homo sapiens
Source: miEAA, miRPathDB WikiPathways mature

microRNAs (69):
- hsa-let-7f-2-3p
- hsa-miR-101-3p
- hsa-miR-101-5p
- hsa-miR-125a-5p
- hsa-miR-125b-5p
- hsa-miR-126-3p
- hsa-miR-1298-5p
- hsa-miR-133a-3p
- hsa-miR-133b
- hsa-miR-135a-5p
- hsa-miR-135b-5p
- hsa-miR-138-5p
- hsa-miR-145-5p
- hsa-miR-146a-5p
- hsa-miR-148a-3p
- hsa-miR-184
- hsa-miR-1972
- hsa-miR-199a-3p
- hsa-miR-199a-5p
- hsa-miR-200a-3p
- hsa-miR-200b-3p
- hsa-miR-203a-3p
- hsa-miR-210-3p
- hsa-miR-214-3p
- hsa-miR-22-3p
- hsa-miR-221-3p
- hsa-miR-23b-3p
- hsa-miR-26a-5p
- hsa-miR-27a-3p
- hsa-miR-29a-3p
- hsa-miR-29b-3p
- hsa-miR-29c-3p
- hsa-miR-30a-5p
- hsa-miR-30c-5p
- hsa-miR-30d-5p
- hsa-miR-3129-3p
- hsa-miR-3184-3p
- hsa-miR-324-3p
- hsa-miR-326
- hsa-miR-33a-5p
- hsa-miR-33b-5p
- hsa-miR-34a-5p
- hsa-miR-3940-3p
- hsa-miR-425-5p
- hsa-miR-429
- hsa-miR-433-3p
- hsa-miR-4474-5p
- hsa-miR-4641
- hsa-miR-4650-5p
- hsa-miR-491-5p
- hsa-miR-542-3p
- hsa-miR-5583-5p
- hsa-miR-5682
- hsa-miR-576-5p
- hsa-miR-587
- hsa-miR-6074
- hsa-miR-625-3p
- hsa-miR-638
- hsa-miR-6755-5p
- hsa-miR-6757-5p
- hsa-miR-6838-3p
- hsa-miR-6882-5p
- hsa-miR-7109-3p
- hsa-miR-7154-5p
- hsa-miR-8080
- hsa-miR-892b
- hsa-miR-92a-1-5p
- hsa-miR-935
- hsa-miR-942-3p

microRNA set: Photodynamic therapy-induced HIF-1 survival signaling
